# gastrointestinal system cancer

Organism: Homo sapiens
Source: Harmonizome dataset DISEASES Experimental Gene-Disease Association Evidence Scores
Set type: disease
Association: gene-disease associations by integrating evidence from experimental studies
Measurement: genetic association by data aggregation from genome-wide association and other genetic association studies

An organ system cancer located_in gastrointestinal tract that is manifested in organs of the gastrointestinal system. (Human Disease Ontology, DOID_3119)

Genes (45):
- HECTD4 (HECT domain E3 ubiquitin protein ligase 4)
- PRKAA1 (protein kinase AMP-activated catalytic subunit alpha 1)
- ALDH2 (aldehyde dehydrogenase 2 family member)
- ADH1B (alcohol dehydrogenase 1B (class I), beta polypeptide)
- HLA-DQA1 (major histocompatibility complex, class II, DQ alpha 1)
- RUNX1 (RUNX family transcription factor 1)
- ACAD10 (acyl-CoA dehydrogenase family member 10)
- PDE4D (phosphodiesterase 4D)
- KIF1B (kinesin family member 1B)
- RPL6 (ribosomal protein L6)
- MICA (MHC class I polypeptide-related sequence A)
- UNC5CL (unc-5 family C-terminal like)
- ANP32A (acidic nuclear phosphoprotein 32 family member A)
- GRIK1 (glutamate ionotropic receptor kainate type subunit 1)
- PLCE1 (phospholipase C epsilon 1)
- ZBTB20 (zinc finger and BTB domain containing 20)
- CSNK1A1 (casein kinase 1 alpha 1)
- HLA-DQA2 (major histocompatibility complex, class II, DQ alpha 2)
- CHEK2 (checkpoint kinase 2)
- DCC (DCC netrin 1 receptor)
- SEMA5B (semaphorin 5B)
- GLB1 (galactosidase beta 1)
- NAALADL2 (N-acetylated alpha-linked acidic dipeptidase like 2)
- KIF16B (kinesin family member 16B)
- MUC1 (mucin 1, cell surface associated)
- TAC1 (tachykinin precursor 1)
- CNTN4 (contactin 4)
- ITGA1 (integrin subunit alpha 1)
- CFB (complement factor B)
- CAAP1 (caspase activity and apoptosis inhibitor 1)
- SLC12A2 (solute carrier family 12 member 2)
- EFCAB11 (EF-hand calcium binding domain 11)
- FGF12 (fibroblast growth factor 12)
- KIAA0825 (KIAA0825)
- CDKAL1 (CDKAL1 threonylcarbamoyladenosine tRNA methylthiotransferase)
- HLA-C (major histocompatibility complex, class I, C)
- HLA-A (major histocompatibility complex, class I, A)
- HLA-J (major histocompatibility complex, class I, J (pseudogene))
- TNFRSF19 (TNF receptor superfamily member 19)
- MECOM (MDS1 and EVI1 complex locus)
- IER3 (immediate early response 3)
- ITGA9 (integrin subunit alpha 9)
- BLACE (B cell acute lymphoblastic leukemia expressed)
- WLS (Wnt ligand secretion mediator)
- HS3ST4 (heparan sulfate-glucosamine 3-sulfotransferase 4)
